GO term: AF-2 domain binding
Species: Mus musculus
Database: Gene Ontology annotations
Description: Binding to an AF-2 protein domain, a highly conserved ligand-dependent transactivation domain which is essential for receptor-mediated transcriptional activation.
Identifier: GO:0050682
Parent terms: is a protein domain specific binding
Aspect: molecular function
Evidence codes: IEA electronic annotation; ISO sequence orthology; ISS sequence or structural similarity

Genes annotated directly (3):
- Nr0b1 (nuclear receptor subfamily 0, group B, member 1): enables, ISO
- Ppargc1b (peroxisome proliferative activated receptor, gamma, coactivator 1 beta): enables, ISS; IEA; ISO
- Zfp653 (zinc finger protein 653): enables, IEA; ISO
